GO term: glomerulus vasculature development
Species: Gallus gallus
Database: Gene Ontology annotations
Description: The biological process whose specific outcome is the progression of a glomerulus vasculature from an initial condition to its mature state. This process begins with the formation of the glomerulus vasculature and ends with the mature structure. The glomerulus vasculature is composed of the tubule structures that carry blood or lymph in the glomerulus.
Identifier: GO:0072012
Parent terms: is a blood vessel development; is a kidney vasculature development; part of glomerulus development
Child terms with annotated genes: glomerular endothelium development (2); glomerulus vasculature morphogenesis (4); glomerular mesangium development (4); metanephric glomerulus vasculature development (5)
Aspect: biological process
Evidence codes: IEA electronic annotation

Genes annotated directly (1):
- HES1 (hes family bHLH transcription factor 1): involved in, IEA

Further genes annotated to more specific terms (10):
- ACTA2 (actin, alpha 2, smooth muscle, aorta)
- AQP1 (aquaporin 1)
- BMP4 (bone morphogenetic protein 4)
- CD34 (CD34 molecule)
- NOTCH1 (notch 1)
- NOTCH2 (notch 2)
- OSR1 (odd-skipped related transciption factor 1)
- PDGFRB (platelet derived growth factor receptor beta)
- PECAM1 (platelet and endothelial cell adhesion molecule 1)
- TCF21 (transcription factor 21)
